# Occipital horn syndrome

Organism: Homo sapiens
Source: Orphanet rare diseases and associated genes

A rare congenital disorder of copper metabolism that is principally characterized by bony exostoses (including the pathognomonic occipital horns), and connective tissue manifestations with cutis laxa and bladder diverticula. Central nervous system involvement is variable.

Associated genes (1):
- ATP7A (ATPase copper transporting alpha): disease-causing germline mutation(s), PMID:20301586

Identifier: ORPHA:198
Parent terms: is a Cutis laxa; is a Multiple congenital anomalies/dysmorphic syndrome-intellectual disability; is a Disorder of copper metabolism; is a Neurometabolic disease; is a Genetic multiple congenital anomalies/dysmorphic syndrome-intellectual disability
